GO term: sulfate transmembrane transporter activity
Species: Macaca mulatta
Database: Gene Ontology annotations
Description: Enables the transfer of sulfate ions, SO4(2-), from one side of a membrane to the other.
Identifier: GO:0015116
Synonyms: sulphate transporter activity
Parent terms: is a sulfur compound transmembrane transporter activity
Child terms with annotated genes: secondary active sulfate transmembrane transporter activity (10)
Aspect: molecular function
Evidence codes: IBA biological aspect of ancestor; IEA electronic annotation

Genes annotated directly (4):
- SLC26A1 (solute carrier family 26 member 1): enables, IBA; IEA
- SLC26A2 (solute carrier family 26 member 2): enables, IBA; IEA
- SLC26A7 (solute carrier family 26 member 7): enables, IEA; IBA
- SLC26A8 (solute carrier family 26 member 8): enables, IBA; IEA

Genes annotated directly: enables, IBA (8):
SLC25A10, SLC26A10, SLC26A11, SLC26A3, SLC26A4, SLC26A5, SLC26A6, SLC26A9

Further genes annotated to more specific terms (2):
SLC13A1, UCP2
